GO term: protein K11-linked ubiquitination
Species: Homo sapiens
Database: Gene Ontology annotations
Description: A protein ubiquitination process in which ubiquitin monomers are attached to a protein, and then ubiquitin polymers are formed by linkages between lysine residues at position 11 of the ubiquitin monomers. K11-linked polyubiquitination targets the substrate protein for degradation. The anaphase-promoting complex promotes the degradation of mitotic regulators by assembling K11-linked polyubiquitin chains.
Identifier: GO:0070979
Parent terms: is a protein polyubiquitination
Aspect: biological process
Evidence codes: IBA biological aspect of ancestor; IDA direct assay; IEA electronic annotation; ISS sequence or structural similarity; TAS traceable author statement

Genes annotated directly (39):
- ANAPC1 (anaphase promoting complex subunit 1): involved in, IDA PMID:18485873; IDA PMID:29033132; IBA
- ANAPC10 (anaphase promoting complex subunit 10): involved in, IDA PMID:18485873; IDA PMID:29033132
- ANAPC11 (anaphase promoting complex subunit 11): involved in, IDA PMID:18485873; IDA PMID:29033132
- ANAPC13 (anaphase promoting complex subunit 13): involved in, IDA PMID:18485873; IDA PMID:29033132; IBA
- ANAPC15 (anaphase promoting complex subunit 15): involved in, IDA PMID:29033132
- ANAPC16 (anaphase promoting complex subunit 16): involved in, IDA PMID:29033132
- ANAPC2 (anaphase promoting complex subunit 2): involved in, IDA PMID:18485873; IDA PMID:29033132; IBA
- ANAPC4 (anaphase promoting complex subunit 4): involved in, IDA PMID:18485873; IDA PMID:29033132; IBA
- ANAPC5 (anaphase promoting complex subunit 5): involved in, IDA PMID:18485873; IDA PMID:29033132; IBA
- ANAPC7 (anaphase promoting complex subunit 7): involved in, IDA PMID:18485873; IDA PMID:29033132
- AREL1 (apoptosis resistant E3 ubiquitin protein ligase 1): involved in, IDA PMID:25752577
- ASB11 (ankyrin repeat and SOCS box containing 11): involved in, IDA PMID:38574733
- CDC16 (cell division cycle 16): involved in, IDA PMID:18485873; IDA PMID:29033132
- CDC23 (cell division cycle 23): involved in, IDA PMID:18485873; IDA PMID:29033132
- CDC26 (cell division cycle 26): involved in, IDA PMID:18485873; IDA PMID:29033132; IBA
- CDC27 (cell division cycle 27): involved in, IDA PMID:18485873; IDA PMID:29033132
- CUL5 (cullin 5): involved in, IDA PMID:27910872; IDA PMID:38574733
- FZR1 (fizzy and cell division cycle 20 related 1): involved in, TAS PMID:21596315
- PRKN (parkin RBR E3 ubiquitin protein ligase): involved in, IDA PMID:25621951
- RNF115 (ring finger protein 115): involved in, IDA (part of negative regulation of toll-like receptor signaling pathway) PMID:35343654
- RNF26 (ring finger protein 26): involved in, IDA PMID:25254379
- RNF4 (ring finger protein 4): involved in, ISS
- RNF7 (ring finger protein 7): involved in, IDA PMID:27910872; IDA PMID:38574733
- TRIM26 (tripartite motif containing 26): involved in, IDA (part of positive regulation of non-canonical NF-kappaB signal transduction) PMID:34017102
- UBE2A (ubiquitin conjugating enzyme E2 A): involved in, IDA PMID:20061386; IEA
- UBE2B (ubiquitin conjugating enzyme E2 B): involved in, IDA PMID:20061386; IEA
- UBE2C (ubiquitin conjugating enzyme E2 C): involved in, IDA PMID:18485873; IDA PMID:19822757; IDA PMID:20061386; IDA PMID:27910872
- UBE2D3 (ubiquitin conjugating enzyme E2 D3): involved in, IDA PMID:20061386; IBA
- UBE2D4 (ubiquitin conjugating enzyme E2 D4): involved in, IDA PMID:20061386; IBA
- UBE2E2 (ubiquitin conjugating enzyme E2 E2): involved in, IDA PMID:20061386; IBA
- UBE2E3 (ubiquitin conjugating enzyme E2 E3): involved in, IDA PMID:20061386; IBA
- UBE2H (ubiquitin conjugating enzyme E2 H): involved in, IDA PMID:20061386
- UBE2L3 (ubiquitin conjugating enzyme E2 L3): involved in, IDA PMID:20061386; IBA
- UBE2L5 (ubiquitin conjugating enzyme E2 L5): involved in, IBA
- UBE2S (ubiquitin conjugating enzyme E2 S): acts upstream of or within, IDA PMID:21376237 | involved in, IDA PMID:19822757; IDA PMID:20061386; IDA PMID:20622874; IDA PMID:27910872
- UBE2T (ubiquitin conjugating enzyme E2 T): involved in, IDA PMID:20061386
- UBE2W (ubiquitin conjugating enzyme E2 W): involved in, IDA PMID:20061386
- UBR4 (ubiquitin protein ligase E3 component n-recognin 4): involved in, IDA PMID:29033132
- UBR5 (ubiquitin protein ligase E3 component n-recognin 5): involved in, IDA PMID:21118991
